GO term: vulval cell fate commitment
Species: Caenorhabditis elegans
Database: Gene Ontology annotations
Description: The process in which the cellular identity of nematode vulval cells is acquired and determined. In nematodes, the vulva is formed from ventral epidermal cells during larval stages to give rise to a fully formed adult vulva, which is the egg-laying organ of female and hermaphrodite nematodes.
Identifier: GO:0072325
Parent terms: is a cell fate commitment; part of vulval development
Child terms with annotated genes: vulval cell fate determination (1); vulval cell fate specification (11)
Aspect: biological process
Evidence codes: IMP mutant phenotype

Genes annotated directly (1):
- met-2 (Histone-lysine N-methyltransferase met-2): involved in, IMP PMID:21437264

Further genes annotated to more specific terms (12):
bed-3, dep-1, hlh-8, hpl-2, let-23, let-60, let-765, lip-1, pat-2, pat-3, sem-4, tln-1
